# ubiquitin-protein transferase inhibitor activity

Organism: Drosophila melanogaster
Source: Gene Ontology annotations
Aspect: molecular function
Evidence codes: IBA biological aspect of ancestor

Binds to and stops, prevents or reduces the activity of a ubiquitin-protein transferase.

Genes annotated directly (1):
- CG30496 (uncharacterized protein): enables, IBA

Further genes annotated to more specific terms (2):
- Rca1 (Regulator of cyclin A1)
- rpr (reaper)

Identifier: GO:0055105
Parent terms: is a enzyme inhibitor activity; is a ubiquitin-protein transferase regulator activity
Child terms with annotated genes: ubiquitin ligase inhibitor activity (2)
